Relations of Saccharomyces cerevisiae LAG2 in curated interaction databases, through Pathway Commons

LAG2 interacts with CCR4 (BioGRID) [PMID 29158339]; CCT4 (IntAct) [PMID 19536198]; SKP1 (IntAct/BioGRID) [PMID 19763088]; SSA1 (IntAct) [PMID 19536198]; TOM1 (IntAct/BioGRID) [PMID 16554755].